# Nephroptosis

Organism: Homo sapiens
Source: Human Phenotype Ontology gene annotations

A significant descent of the kidney as the patient moves from the supine to the erect position.

Genes with this phenotype in their diseases (1):
- MCM5 (minichromosome maintenance complex component 5): Meier-Gorlin syndrome 8 (OMIM:617564, 1/1)

Identifier: HP:0011126
Synonyms: Floating kidney; Renal ptosis
Parent terms: is a Abnormal localization of kidney
